# Airway obstruction

Organism: Homo sapiens
Source: Human Phenotype Ontology gene annotations

Obstruction of conducting airways of the lung.

Genes with this phenotype in their diseases (96):
- NKX2-5 (NK2 homeobox 5): Atrial septal defect, ostium secundum type (ORPHA:99103, very rare)
- DNAAF6 (dynein axonemal assembly factor 6): Primary ciliary dyskinesia (ORPHA:244, occasional)
- DNASE1L3 (deoxyribonuclease 1L3): Hypocomplementemic urticarial vasculitis (ORPHA:36412, occasional)
- SLC26A2 (solute carrier family 26 member 2): Diastrophic dysplasia (ORPHA:628, occasional)
- DNAH5 (dynein axonemal heavy chain 5): Primary ciliary dyskinesia (ORPHA:244, occasional)
- DRC4 (dynein regulatory complex subunit 4): Primary ciliary dyskinesia (ORPHA:244, occasional)
- CFTR (CF transmembrane conductance regulator): Cystic fibrosis (ORPHA:586, very frequent)
- DNAH7 (dynein axonemal heavy chain 7): Primary ciliary dyskinesia (ORPHA:244, occasional)
- BRWD1 (bromodomain and WD repeat domain containing 1): Primary ciliary dyskinesia (ORPHA:244, occasional)
- MYH6 (myosin heavy chain 6): Atrial septal defect, ostium secundum type (ORPHA:99103, very rare)
- OFD1 (OFD1 centriole and centriolar satellite protein): Primary ciliary dyskinesia (ORPHA:244, occasional)
- ADAMTSL2 (ADAMTS like 2): Geleophysic dysplasia (ORPHA:2623, frequent)
- MCIDAS (multiciliate differentiation and DNA synthesis associated cell cycle protein): Primary ciliary dyskinesia (ORPHA:244, occasional)
- RSPH1 (radial spoke head component 1): Primary ciliary dyskinesia (ORPHA:244, occasional)
- CCDC39 (coiled-coil domain 39 molecular ruler complex subunit): Primary ciliary dyskinesia (ORPHA:244, occasional)
- MIF (macrophage migration inhibitory factor): Cystic fibrosis (ORPHA:586, very frequent)
- EDNRA (endothelin receptor type A): Cystic fibrosis (ORPHA:586, very frequent)
- DNAAF11 (dynein axonemal assembly factor 11): Primary ciliary dyskinesia (ORPHA:244, occasional)
- TLL1 (tolloid like 1): Atrial septal defect, ostium secundum type (ORPHA:99103, very rare); Atrial septal defect, ostium primum type (ORPHA:99106, occasional)
- LRRC56 (leucine rich repeat containing 56): Primary ciliary dyskinesia (ORPHA:244, occasional)
- DNAAF3 (dynein axonemal assembly factor 3): Primary ciliary dyskinesia (ORPHA:244, occasional)
- EIF4A3 (eukaryotic translation initiation factor 4A3): Richieri Costa-Pereira syndrome (ORPHA:3102, frequent)
- HYDIN (HYDIN axonemal central pair apparatus protein): Primary ciliary dyskinesia (ORPHA:244, occasional)
- HMOX1 (heme oxygenase 1): Cystic fibrosis (ORPHA:586, very frequent)
- CFAP221 (cilia and flagella associated protein 221): Primary ciliary dyskinesia (ORPHA:244, occasional)
- FOXJ1 (forkhead box J1): Primary ciliary dyskinesia (ORPHA:244, occasional)
- STX1A (syntaxin 1A): Cystic fibrosis (ORPHA:586, very frequent)
- GLA (galactosidase alpha): Fabry disease (OMIM:301500)
- CCDC40 (coiled-coil domain 40 molecular ruler complex subunit): Primary ciliary dyskinesia (ORPHA:244, occasional)
- DNAI2 (dynein axonemal intermediate chain 2): Primary ciliary dyskinesia (ORPHA:244, occasional)
- MGP (matrix Gla protein): Keutel syndrome (OMIM:245150)
- GATA4 (GATA binding protein 4): Atrial septal defect, ostium secundum type (ORPHA:99103, very rare)
- DNAJB13 (DnaJ heat shock protein family (Hsp40) member B13): Primary ciliary dyskinesia (ORPHA:244, occasional)
- IDS (iduronate 2-sulfatase): mucopolysaccharidosis type 2 (OMIM:309900, 10/142)
- CFAP298 (cilia and flagella associated protein 298): Primary ciliary dyskinesia (ORPHA:244, occasional)
- HFE (homeostatic iron regulator): Cystic fibrosis (ORPHA:586, very frequent)
- CFAP300 (cilia and flagella associated protein 300): Primary ciliary dyskinesia (ORPHA:244, occasional)
- APC (APC regulator of Wnt signaling pathway): 5q22 microdeletion syndrome (ORPHA:261584, occasional)
- CLXN (calaxin): Primary ciliary dyskinesia (ORPHA:244, occasional)
- GCLC (glutamate-cysteine ligase catalytic subunit): Cystic fibrosis (ORPHA:586, very frequent)
- KCNN4 (potassium calcium-activated channel subfamily N member 4): Cystic fibrosis (ORPHA:586, very frequent)
- ODAD4 (outer dynein arm docking complex subunit 4): Primary ciliary dyskinesia (ORPHA:244, occasional)
- DNAAF4 (dynein axonemal assembly factor 4): Primary ciliary dyskinesia (ORPHA:244, occasional)
- DNAAF2 (dynein axonemal assembly factor 2): Primary ciliary dyskinesia (ORPHA:244, occasional)
- ODAD2 (outer dynein arm docking complex subunit 2): Primary ciliary dyskinesia (ORPHA:244, occasional)
- CLCA4 (chloride channel accessory 4): Cystic fibrosis (ORPHA:586, very frequent)
- DCTN4 (dynactin subunit 4): Cystic fibrosis (ORPHA:586, very frequent)
- NME8 (NME/NM23 family member 8): Primary ciliary dyskinesia (ORPHA:244, occasional)
- STK36 (serine/threonine kinase 36): Primary ciliary dyskinesia (ORPHA:244, occasional)
- SERPINA1 (serpin family A member 1): Cystic fibrosis (ORPHA:586, very frequent)
- ODAD3 (outer dynein arm docking complex subunit 3): Primary ciliary dyskinesia (ORPHA:244, occasional)
- DNAL1 (dynein axonemal light chain 1): Primary ciliary dyskinesia (ORPHA:244, occasional)
- DNAH11 (dynein axonemal heavy chain 11): Primary ciliary dyskinesia (ORPHA:244, occasional)
- NFIX (nuclear factor I X): Marshall-Smith syndrome (OMIM:602535, 16/17)
- DAW1 (dynein assembly factor with WD repeats 1): Primary ciliary dyskinesia (ORPHA:244, occasional)
- VPS33A (VPS33A core subunit of CORVET and HOPS complexes): Mucopolysaccharidosis-like syndrome with congenital heart defects and hematopoietic disorders (ORPHA:505248, frequent)
- SLC9A3 (solute carrier family 9 member A3): Cystic fibrosis (ORPHA:586, very frequent)
- ACTC1 (actin alpha cardiac muscle 1): Atrial septal defect, ostium secundum type (ORPHA:99103, very rare)
- DRC2 (dynein regulatory complex subunit 2): Primary ciliary dyskinesia (ORPHA:244, occasional)
- LTBP3 (latent transforming growth factor beta binding protein 3): Geleophysic dysplasia (ORPHA:2623, frequent)
- CFAP74 (cilia and flagella associated protein 74): Primary ciliary dyskinesia (ORPHA:244, occasional)
- DNAAF5 (dynein axonemal assembly factor 5): Primary ciliary dyskinesia (ORPHA:244, occasional)
- CEACAM3 (CEA cell adhesion molecule 3): Cystic fibrosis (ORPHA:586, very frequent)
- DNAH9 (dynein axonemal heavy chain 9): Primary ciliary dyskinesia (ORPHA:244, occasional)
- GUSB (glucuronidase beta): mucopolysaccharidosis type 7 (OMIM:253220, 11/25)
- TGFB1 (transforming growth factor beta 1): Cystic fibrosis (ORPHA:586, very frequent)
- RSPH4A (radial spoke head component 4A): Primary ciliary dyskinesia (ORPHA:244, occasional)
- POGLUT1 (protein O-glucosyltransferase 1): autosomal recessive limb-girdle muscular dystrophy type 2R1 (OMIM:617232, 1/4)
- TBX20 (T-box transcription factor 20): Atrial septal defect, ostium secundum type (ORPHA:99103, very rare)
- GAS2L2 (growth arrest specific 2 like 2): Primary ciliary dyskinesia (ORPHA:244, occasional)
- FGFR2 (fibroblast growth factor receptor 2): Apert syndrome (ORPHA:87, occasional)
- RPGR (retinitis pigmentosa GTPase regulator): Primary ciliary dyskinesia (ORPHA:244, occasional)
- DNAAF1 (dynein axonemal assembly factor 1): Primary ciliary dyskinesia (ORPHA:244, occasional)
- NEK10 (NIMA related kinase 10): Primary ciliary dyskinesia (ORPHA:244, occasional)
- KIF22 (kinesin family member 22): Spondyloepimetaphyseal dysplasia with joint laxity, leptodactylic type (ORPHA:93360, occasional)
- FBN1 (fibrillin 1): Geleophysic dysplasia (ORPHA:2623, frequent)
- SPAG1 (sperm associated antigen 1): Primary ciliary dyskinesia (ORPHA:244, occasional)
- SLC26A9 (solute carrier family 26 member 9): Cystic fibrosis (ORPHA:586, very frequent)
- DNAI1 (dynein axonemal intermediate chain 1): Primary ciliary dyskinesia (ORPHA:244, occasional)
- TTC12 (tetratricopeptide repeat domain 12): Primary ciliary dyskinesia (ORPHA:244, occasional)
- CCNO (cyclin O): Primary ciliary dyskinesia (ORPHA:244, occasional)
- DNAAF19 (dynein axonemal assembly factor 19): Primary ciliary dyskinesia (ORPHA:244, occasional)
- GATA6 (GATA binding protein 6): Atrial septal defect, ostium secundum type (ORPHA:99103, very rare)
- ODAD1 (outer dynein arm docking complex subunit 1): Primary ciliary dyskinesia (ORPHA:244, occasional)
- SPEF2 (sperm flagellar and cilia associated 2): Primary ciliary dyskinesia (ORPHA:244, occasional)
- CEACAM6 (CEA cell adhesion molecule 6): Cystic fibrosis (ORPHA:586, very frequent)
- RSPH9 (radial spoke head component 9): Primary ciliary dyskinesia (ORPHA:244, occasional)
- DNAH1 (dynein axonemal heavy chain 1): Primary ciliary dyskinesia (ORPHA:244, occasional)
- CITED2 (Cbp/p300 interacting transactivator with ED-rich tail 2): Atrial septal defect, ostium secundum type (ORPHA:99103, very rare); Atrial septal defect, sinus venosus type (ORPHA:99105, very rare)
- RSPH3 (radial spoke head 3): Primary ciliary dyskinesia (ORPHA:244, occasional)
- ZMYND10 (zinc finger MYND-type containing 10): Primary ciliary dyskinesia (ORPHA:244, occasional)
- NME5 (NME/NM23 family member 5): Primary ciliary dyskinesia (ORPHA:244, occasional)
- DRC1 (dynein regulatory complex subunit 1): Primary ciliary dyskinesia (ORPHA:244, occasional)
- GSTM3 (glutathione S-transferase mu 3): Cystic fibrosis (ORPHA:586, very frequent)
- SLC11A1 (solute carrier family 11 member 1): Cystic fibrosis (ORPHA:586, very frequent)
- SLC6A14 (solute carrier family 6 member 14): Cystic fibrosis (ORPHA:586, very frequent)

Further genes annotated to more specific terms (49):
AHDC1 ALMS1 ARVCF BLM BTNL2 CARMIL2 COL11A1 COMT CTLA4 CYBA CYBB CYBC1 DDRGK1 ENG F12 FGFR3 GNE GP1BB HIRA HLA-DPA1 HLA-DPB1 HLA-DRB1 JMJD1C KCNJ6 LMNA
MPEG1 NCF1 NCF2 NCF4 NFKB1 POR PRTN3 PTPN22 RAC2 RREB1 SCNN1A SCNN1B SCNN1G SEC24C SH3BP2 SOX17 SOX9 TBX1 THSD4 UFD1 WAS XPNPEP2 ZMPSTE24 ZSWIM6

Identifier: HP:0006536
Synonyms: Obstructive lung disease; Pulmonary obstruction
Parent terms: is a Abnormal respiratory system physiology
Child terms with annotated genes: Upper airway obstruction (17); Chronic pulmonary obstruction (37); Reduced FEV1/FVC ratio (8)
